Organism: Caenorhabditis elegans
Source: WormEnrichr library GO Molecular Function AutoRIF
Set type: genes linked to the term through PubMed papers that mention both

Genes (120):
aak-1, aak-2, acr-16, age-1, ags-3, air-2, akt-1, amx-2, bar-1, bir-1, brap-2, C25G6.3, cacn-1, cam-1, catp-1, cav-1, cav-2, cdc-42, cdc-48.3, ced-10, ced-7, chin-1, cki-1, cki-2, csc-1,
csk-1, daf-14, daf-15, daf-16, daf-18, daf-2, daf-28, daf-7, daf-8, dkf-1, dsh-2, eak-7, efk-1, egl-19, egl-9, elt-3, erm-1, ets-4, F46C5.9, fem-1, fem-3, fsn-1, gap-1, gap-2, gap-3,
goa-1, gpa-16, gpr-1, gpr-2, gsk-3, hsf-1, icp-1, ife-1, kin-10, kin-3, let-23, let-363, let-502, let-60, let-92, lig-4, lin-10, lin-12, lin-17, lin-2, lin-35, lin-39, lin-45, lin-5, lin-7,
lit-1, mbk-2, mdt-15, mei-1, mei-2, mel-26, mex-5, mig-15, mop-25.2, mrck-1, nmy-2, olrn-1, oma-1, oma-2, oxi-1, pac-1, par-3, piki-1, pmk-1, prmt-1, ptp-3, pyr-1, rheb-1, rho-1, rig-3,
rpm-1, rsks-1, sel-2, sir-2.1, skn-1, smg-4, src-1, src-2, strd-1, sur-6, umps-1, unc-103, unc-116, unc-2, unc-22, unc-5, unc-6, upp-1, wve-1, zyg-1

Gene list: protein kinase regulator activity (GO:0019887)
